microRNA set: mir-1839
Organism: Mus musculus
Source: miEAA, miRBase Family precursor

microRNAs (1):
- mmu-mir-1839
